Thymic epithelial cell, Thymus
Mus musculus, CellMarker 2.0

Cell Ontology: CL:0002293
Papers: Cell-type-specific role of lamin-B1 in thymus development and its inflammation-driven reduction in thymus aging. Aging cell 2019 (PMID 30968547)
Tissue: Thymus
Condition: normal

Marker genes (1):
- Plet1 (placenta expressed transcript 1): experiment (PMID 30968547)
